RNA localization: abnormal
Saccharomyces cerevisiae S288C, Saccharomyces Genome Database phenotype annotations

Localization of specific RNAs within the cell.

Genes whose perturbation gives this phenotype (55):
- NUP60 (FG-nucleoporin NUP60): null, classical genetics, in the majority of cells, ASH1 and IST2 mRNAs are localized throughout the cytoplasm rather than anc PMID:21036941
- SWT1 (mRNA-processing endoribonuclease): null, classical genetics, increased cytoplasmic leakage PMID:19127978
- RPS0B (40S ribosomal protein uS2 RPS0B): null, classical genetics PMID:17981122
- YCS4 (condensin subunit YCS4): conditional, classical genetics, semi-permissive temperature (30°C) PMID:18708579
- RHO3 (Rho family GTPase RHO3): conditional, classical genetics, reduced temperature (15°C), ASH1 mRNA accumulated almost exclusively in the mother cell instead of being localized to the bud ti PMID:15192110
- NSR1 (Nsr1p): reduction of function, classical genetics PMID:11574480
- RIO1 (protein kinase RIO1): null, classical genetics, 20S pre-rRNA accumulates in the cytoplasm PMID:12612080
- SEC27 (coatomer subunit beta'): conditional, classical genetics, restrictive temperature (37°C) PMID:27068463
- SNU13 (RNA binding protein SNU13): repressible, classical genetics PMID:11574480
- SEC26 (coatomer subunit beta): conditional, classical genetics, restrictive temperature (37°C) PMID:27068463
- RRP4 (exosome non-catalytic core subunit RRP4): conditional, classical genetics, elevated temperature (37°C), mRNA accumulates as dots (foci); disappearance of these dots is more rapid in the mutant than in wil PMID:18614049
- MUD2 (Mud2p): null, classical genetics PMID:9130720
- COP1 (coatomer subunit alpha): conditional, classical genetics, restrictive temperature (37°C), large portion of OXA1 mRNA does not localize to mitochondria upon Cop1 inactivation PMID:27068463
- RIO2 (protein kinase RIO2): null, classical genetics, 20S pre-rRNA accumulates in the cytoplasm PMID:12612080
- CLB2 (B-type cyclin CLB2): unspecified, classical genetics, loss of localization of the CLB2 mRNA to the cellular bud in the ZIP code mutant PMID:41298462
- DBP5 (ATP-dependent RNA helicase DBP5): dominant negative, classical genetics, overproduction of dominant negative mutant protein blocks poly(A)+ mRNA export from nucleus; same ph PMID:21576265
- SPT5 (transcription elongation factor SPT5): conditional, classical genetics, elevated temperature (37°C), increased delocalization of ASH1 mRNA in late-anaphase cells, and decreased bud-tip localization PMID:20713510
- SRP101 (signal recognition particle receptor subunit alpha): conditional, classical genetics, elevated temperature (37°C), aberrant localization of SEC4 and SRO7 mRNAs in mother cells instead of bud tip PMID:17339339
- BRN1 (condensin subunit BRN1): conditional, classical genetics, semi-permissive temperature (30°C) PMID:18708579
- SHE2 (She2p): null, classical genetics PMID:28092367; reduction of function, classical genetics PMID:28092367; null, classical genetics, loss of asymmetric ENO2 mRNA inheritance compared to wt cells where ENO2 mRNA is preferentially dist PMID:36384120; 4 more
- GLE2 (RNA export factor GLE2): conditional, classical genetics, permissive temperature (23°C), RNA accumulates in nucleus, indicating export is blocked; defect is more severe at 37 deg C PMID:8970155
- RPL14A (60S ribosomal protein eL14 RPL14A): null, classical genetics PMID:17981122
- SRP40 (Srp40p): null, classical genetics PMID:11574480
- MYO4 (myosin 4): unspecified, classical genetics, reduced localization of ASH1 mRNA to the bud and bud tip PMID:20439999; null, classical genetics, loss of asymmetric ENO2 mRNA inheritance compared to wt cells where ENO2 mRNA is preferentially dist PMID:36384120; null, classical genetics, loss of asymmetric TEF1 mRNA inheritance compared to wt cells where TEF1 mRNA is preferentially dist PMID:36384120
- TYS1 (tyrosine--tRNA ligase TYS1): conditional, classical genetics, elevated temperature (37°C) PMID:10588711
- ESA1 (NuA4 histone acetyltransferase complex catalytic subunit ESA1): conditional, classical genetics, elevated temperature (37°C), nuclear CLN2 mRNA foci associated with the nuclear periphery are decreased from 95% in wt cells to 8 PMID:35735140
- NUP82 (linker nucleoporin NUP82): conditional, classical genetics, elevated temperature (37°C) PMID:10465789; conditional, classical genetics, elevated temperature (37°C), defective for poly(A+) RNA export; poly(A+) RNA accumulates in the nucleus PMID:7559751
- SHE3 (She3p): null, classical genetics PMID:28092367; reduction of function, classical genetics PMID:28092367; null, classical genetics, loss of asymmetric ENO2 mRNA inheritance compared to wt cells where ENO2 mRNA is preferentially dist PMID:36384120; 1 more
- NOP56 (snoRNP complex protein NOP56): repressible, classical genetics PMID:11574480
- MSN5 (karyopherin MSN5): null, classical genetics PMID:20032305
- RRP6 (exosome nuclease subunit RRP6): null, classical genetics, accumulation in the nucleus in contrast to the wild type accumulation in the cytoplasm PMID:18234838; null, classical genetics, mRNA accumulates as dots (foci); disappearance of these dots is more rapid in the mutant than in wil PMID:18614049
- RPS18B (40S ribosomal protein uS13 RPS18B): null, classical genetics PMID:17981122
- YCG1 (condensin subunit YCG1): conditional, classical genetics, semi-permissive temperature (30°C) PMID:18708579
- SPT4 (transcription elongation factor SPT4): null, classical genetics, increased delocalization of ASH1 mRNA in late-anaphase cells, and decreased bud-tip localization PMID:20713510
- SSD1 (mRNA-binding translational repressor SSD1): null, classical genetics, reduced localization of MMR1 to the nascent bud relative to wt cells where mother-encoded MMR1 is di PMID:31909711
- RPL22A (60S ribosomal protein eL22 RPL22A): null, classical genetics PMID:17981122
- SCP160 (Scp160p): null, classical genetics PMID:22832273
- LOC1 (Loc1p): null, classical genetics PMID:17981122
- NOP1 (rRNA methyltransferase NOP1): repressible, classical genetics PMID:11574480
- THG1 (tRNA guanylyltransferase): repressible, classical genetics, tRNA-His accumulates in the nucleus PMID:16135808
- NOP58 (RNA-processing protein NOP58): repressible, classical genetics PMID:11574480
- SIR2 (NAD-dependent histone deacetylase SIR2): null, classical genetics, lack of asymmetric ENO2 mRNA inheritance from the first division onward in contrast to wt cells; sir PMID:36384120
- NAM7 (ATP-dependent RNA helicase NAM7): null, classical genetics, decreased accumulation in P bodies PMID:16777600; reduction of function, classical genetics, increased accumulation in P-bodies PMID:16777600
- RPL7A (60S ribosomal protein uL30 RPL7A): null, classical genetics PMID:17981122
- PML39 (Pml39p): null, classical genetics, pre-mRNA leakage into the cytoplasm PMID:16162818
- DIS3 (exosome catalytic subunit DIS3): conditional, classical genetics, elevated temperature (37°C), aberrantly processed (3' end truncated) RNA accumulates in the nucleolus PMID:11352936
- PIK1 (1-phosphatidylinositol 4-kinase): conditional, classical genetics, elevated temperature (37°C), decreased localization to the bud tip, increased levels in bud and mother cell PMID:15192110
- SMC2 (condensin subunit SMC2): conditional, classical genetics, semi-permissive temperature (30°C) PMID:18708579
- UTP22 (rRNA-processing protein UTP22): repressible, classical genetics, tRNA-Tyr, along with other intron-containing and intronless tRNAs, is retained in the nucleus PMID:23194188
- XRN1 (chromatin-binding exonuclease XRN1): null, classical genetics, Increased RNA2 in single ribosomal subunits; decreased in polysomes PMID:30899024
- SMC4 (condensin subunit SMC4): conditional, classical genetics, semi-permissive temperature (30°C) PMID:18708579
- LRP1 (Lrp1p): null, classical genetics, mRNA accumulates as dots (foci); disappearance of these dots is more rapid in the mutant than in wil PMID:18614049
- RAT1 (ssRNA exonuclease RAT1): conditional, classical genetics, elevated temperature (37°C), accumulation of mRNA in the nucleus PMID:1628825
- PAP1 (polynucleotide adenylyltransferase PAP1): conditional, classical genetics, elevated temperature (37°C), SSA4 and other polyadenylated mRNAs are retained in the nucleus rather than exported PMID:11142374
- RPL12B (60S ribosomal protein uL11 RPL12B): null, classical genetics PMID:17981122
